Organism: Homo sapiens
Source: Harmonizome dataset HPO Gene-Disease Associations
Set type: phenotype
Association: gene-phenotype associations by mapping disease genes to disease phenotypes
Measurement: association by data aggregation

Genes (288):
ATP7A, MEIS2, KCNQ1OT1, FLNA, CHST14, COL3A1, FRAS1, SEMA5A, PIK3R1, AMHR2, KCNJ8, CRBN, LIMK1, BRCA2, SETBP1, PAX8, GATA6, CHUK, BAZ1B, BMPER, BSCL2, ABCC9, ALDH18A1, EFNB1, TBX1,
FANCL, PIEZO2, AGPAT2, LBR, NSD2, KIF7, SOX18, SOX11, UFD1, DIS3L2, RARB, ARID1A, CHL1, CCDC22, GLRA1, EZH2, FTO, UBA1, ADAMTS2, INSR, DYNC2I2, GLB1, RIN2, LETM1, LRP2,
PRDM5, SLX4, COL11A1, PYCR1, PTCH1, SHANK3, TPO, STRA6, GPC4, LTBP4, FBLN5, TMEM216, AMER1, ROR2, HIC1, BRIP1, GORAB, TSHR, PROP1, TGFBR2, SMARCA2, SKI, TBX3, OCA2, BCR,
RAPSN, COL2A1, NELFA, SMARCA4, ARX, HOXD13, DLL3, ELOVL4, MESP2, EHMT1, SLC26A2, LHX3, MED12, CTNND2, TRIP11, TP63, IDS, NOTCH2, SMC3, GPHN, COL5A1, FANCI, SLC5A5, DNMT3B, FBN1,
ANTXR1, MEGF8, SLC6A5, CCBE1, COL1A2, RAD21, EOGT, PIK3CA, TG, DYNC2I1, GRIP1, ZFPM2, KCNA1, GPC3, RPGRIP1L, WNT5A, CUL4B, BMP1, ELN, THRB, BDNF, GPC6, NIPBL, IRX5, COL5A2,
SMAD4, TSHB, IKBKG, FGFR3, ATP10A, DNMT3A, AP1S2, FREM1, CHRND, TCTN3, SMAD3, INPP5E, CHRNG, CLIP2, OCRL, THRA, GNPTAB, FANCC, GUSB, YWHAE, FREM2, COMT, IYD, HDAC4, P3H1,
DACT1, ZNF469, RFC2, HES7, CPLANE1, CYFIP1, FANCF, CNTN4, HESX1, FANCA, EFEMP2, GATA4, CLDN19, EPHX1, ACTG2, ASXL1, WDR19, PDE6D, FANCB, GTF2IRD1, MAN2B1, PALB2, HGSNAT, HDAC8, GTF2I,
ABCD4, MECP2, FANCD2, SLC2A10, POU1F1, LFNG, CBS, FUCA1, ATP6V0A2, IFT80, FANCE, TMCO1, LHX4, FKBP14, PAX6, CD96, GNE, SH3PXD2B, ZEB1, MAPK1, SATB2, SMARCE1, ARID1B, DUOX2, DUOXA2,
MPST, AMH, ERCC4, COX7B, ARVCF, ATRX, RPS6KA3, TMEM70, WT1, MBTPS2, NFIX, FGD1, DYNC2H1, TBL2, MKS1, SNRPN, CHD7, GJA1, NSD1, KDM6A, GLRB, SALL1, TPI1, KMT2D, PTDSS1,
OFD1, SMARCB1, AGA, NAA10, MYH3, NLRP3, DMPK, ARSB, GLI3, SMC1A, IGF2, RAB23, FANCM, FLNB, RAB40AL, PAFAH1B1, BHLHA9, NSDHL, GP1BB, TGFB2, PLOD2, COL1A1, UBE3A, PORCN, SLCO5A1,
DSE, PLOD1, NOTCH1, HYLS1, SRCAP, WASHC5, DHCR7, TNXB, GNPTG, HSPG2, NEU1, HIRA, IDUA, SERPINH1, COL11A2, GALNS, WDR35, SEMA3E, CHRNA1, B3GLCT, FGFR1, HCCS, RAD51C, ZBTB24, CC2D2A,
AR, CRKL, TRHR, FGFR2, B3GAT3, SH2B1, FANCG, SULF1, TTC7A, CDKN1C, TMEM67, MASP1, H19

Set: hernia
Link: http://compbio.charite.de/hpoweb/showterm?id=HP:0100790
